microRNA set: CCND3
Species: Homo sapiens
Database: miEAA, NPInter mature

microRNAs (38):
- hsa-miR-16-1-3p
- hsa-miR-491-3p
- hsa-miR-96-3p
- hsa-miR-486-3p
- hsa-miR-29a-3p
- hsa-miR-20a-3p
- hsa-miR-4253
- hsa-miR-503-5p
- hsa-miR-1321
- hsa-miR-3120-3p
- hsa-miR-212-3p
- hsa-miR-30c-1-3p
- hsa-miR-370-3p
- hsa-miR-9-5p
- hsa-miR-27b-3p
- hsa-miR-409-3p
- hsa-miR-1284
- hsa-miR-3126-3p
- hsa-miR-15b-3p
- hsa-miR-424-3p
- hsa-miR-501-3p
- hsa-miR-30c-2-3p
- hsa-miR-129-1-3p
- hsa-miR-195-3p
- hsa-miR-646
- hsa-miR-588
- hsa-miR-129-2-3p
- hsa-miR-3154
- hsa-miR-15a-3p
- hsa-miR-615-3p
- hsa-miR-570-3p
- hsa-miR-6893-3p
- hsa-miR-497-3p
- hsa-miR-6838-5p
- hsa-miR-1270
- hsa-miR-3192-5p
- hsa-miR-298
- hsa-miR-324-3p
